Anomalous tracheal cartilage
Homo sapiens, Human Phenotype Ontology gene annotations

An abnormality of the C-shaped rings of hyaline cartilage, normally 16 to 20 in number, that occupy the anterior two-thirds of the circumference of the trachea (the posterior portion of the ring is completed by fibrous and smooth muscle tissue).

Identifier: HP:0004468
Synonyms: Abnormal tracheal cartilaginous ring
Parent terms: is a Abnormal tracheal morphology
Child terms with annotated genes: Tracheal cartilaginous sleeve (2)

Genes with this phenotype in their diseases (3):
- SNRPB (small nuclear ribonucleoprotein polypeptides B and B1): cerebrocostomandibular syndrome (OMIM:117650)
- EBP (EBP cholestenol delta-isomerase): X-linked dominant chondrodysplasia punctata (ORPHA:35173, frequent)
- FGFR2 (fibroblast growth factor receptor 2): Apert syndrome (OMIM:101200)

Further genes annotated to more specific terms (1):
FGFR1
